Relations of Homo sapiens CASP8 in MSigDB transcription factor motif sets, through Pathway Commons

CASP8 has its expression controlled by ETS2; ETV7; LEF1.